# vesicle

Organism: Homo sapiens
Source: Harmonizome dataset GeneRIF Biological Term Annotations
Set type: biological term
Association: gene-biological term associations from literature-supported statements describing functions of genes
Measurement: association by literature curation

Any small, fluid-filled, spherical organelle enclosed by membrane or protein. (Gene Ontology, GO_0031982)

Genes (202):
SYNGR3, PLVAP, CXCL8, MYH9, MAPK8, MAPK3, DNM1L, LRRK2, LCK, SEC22B, UBE3A, MYO5A, H19, DNM1, RBL1, PTGS2, SNCA, ARHGEF2, SEC31B, RNASE7, SAR1A, PRKD3, CLASP1, HOXA7, SCAMP5,
SEMG1, SAR1B, PPT1, VPS52, PRMT5, SRI, ARF1, VPS54, AQP4, CLTC, PRF1, HOXB7, MYRIP, GBF1, MAP1A, SNAR-E, SNF8, MMP2, REST, CTBP1, PRKCSH, DRD1, FGF3, PRKD1, RHOQ,
CPLX2, GOLPH3, APP, SNX2, PIP5K1C, JAKMIP1, RHOB, MMP14, GORASP1, VPS53, CNTRL, SNAP29, IL6, SLC5A1, PRKCA, VIM, VPS33B, ADAP1, OPTN, SNAPIN, GBX1, PLK1, KIAA0586, TOR1A, CDC6,
BMX, RPH3A, GRN, INHBA, MAPK1, UNC13D, PLTP, FGF2, DRD2, AKTIP, LYST, SLC2A4, TBC1D4, RCAN1, MAPK14, ABCA1, DTNBP1, IKBKG, PTPN2, MUC2, RNASE3, HSPA8, STXBP1, LAT, COPB2,
AP2B1, RAB1B, HTT, PABPC1L, CEACAM1, RILP, TRPC3, SEC31A, SLC22A4, PTPRN, PTPN9, UFM1, CLCN3, KCNQ1OT1, TRIM72, ERG, RALB, EPS15, ITSN1, EPO, RAB11FIP4, INS, PDCD6IP, NTN1, TPD52,
PQBP1, VAMP2, HRAS, GABARAP, APOA1, REEP3, MAP3K10, CADPS, USO1, CYSLTR2, DNM2, VPS35, RAB3GAP2, PACSIN2, HCRTR2, ALG2, STX3, EGFR, ATL1, NDRG1, MMP9, TP53, OTOF, AGT, FGD2,
CEP290, RAB27B, SV2A, BRD8, FOXE3, RAB11A, CLASP2, FNBP1L, CSNK2A1, AP1AR, HIP1, STX2, LGI1, FLNA, TNF, RGS7, ROCK1, ABCC2, SNAP25, PUM2, IGF1, STX1A, NOS1, MAPT, HSD17B11,
CPLX1, RAB7A, CCDC88A, SPART, GCC2, HSPA4L, SNAI1, BRAF, DYRK1A, MUC1, SV2B, STXBP2, SLC6A4, WASL, EEA1, SYP, FCHO1, HOOK1, CLCN4, CTSB, AP2M1, NPHS1, HCRTR1, STXBP3, ABCB1,
CHM, MAL
